Gene list: regulation of angiogenesis (GO:0045765)
Species: Danio rerio
Database: FishEnrichr library GO Biological Process 2018
Set type: genes annotated to a Gene Ontology biological process

Genes (51):
prkd1, cdh5, aggf1, dlk2, nme2b, tars1, aplnrb, vash2, tp53, ntn1a, birc5a, yjefn3, adgrg6, ptger3, tmem184a, elavl1a, enpp2, dll4, pgfb, tspan12, vhl, vegfbb, hif1aa, bmper, apela,
utp15, prok2, aplnra, vegfd, elmo1, hif1ab, vegfc, prok1, birc5b, ism1, s1pr1, vegfab, per2, iars1, meis1b, vash1, sox11b, cemip2, vegfba, mep1a.1, vegfaa, ptenb, sars1, fgf1a, nrp1a,
ptena
